Organism: Rattus norvegicus
Source: Rat Genome Database disease ontology annotations
Evidence codes: ISO sequence orthology

Genes annotated directly (1):
- Rb1 (RB transcriptional corepressor 1): ISO from ClinVar PMID:27983729

Disease: bilateral retinoblastoma
A retinoblastoma that develops in both eyes.
Identifier: DOID:4650
Parent terms: is a retinoblastoma
